# GOMF_TRIACYLGLYCEROL_LIPASE_ACTIVITY

Organism: Mus musculus
Source: MSigDB 2026.2.Mm, GO molecular function

triacylglycerol lipase activity

Members (21):
- Plb1 (phospholipase B1)
- Pnlip (pancreatic lipase)
- Dagla (diacylglycerol lipase, alpha)
- Ddhd2 (DDHD domain containing 2)
- Daglb (diacylglycerol lipase, beta)
- Lipa (lipase A, lysosomal acid type)
- Lipf (lipase F, gastric type)
- Ces1d (carboxylesterase 1D)
- Lipc (lipase C, hepatic type)
- Pnpla2 (patatin-like phospholipase domain containing 2)
- Lpl (lipoprotein lipase)
- Lipn (lipase family member N)
- Dgat1 (diacylglycerol O-acyltransferase 1)
- Lipe (lipase E, hormone sensitive type)
- Lipg (lipase G, endothelial type)
- Pnpla5 (patatin-like phospholipase domain containing 5)
- Abhd2 (abhydrolase domain containing 2)
- Cel (carboxyl ester lipase)
- Pnliprp1 (pancreatic lipase related protein 1)
- Pnpla3 (patatin-like phospholipase domain containing 3)
- Pnliprp2 (pancreatic lipase-related protein 2)

Exact source: GO:0004806
